Lambert-Eaton myasthenic syndrome
Xenopus tropicalis, Alliance of Genome Resources disease annotations

A neuromuscular junction disease that is characterized by an abnormality of acetylcholine (ACh) release at the neuromuscular junction which results from an autoimmune attack against voltage-gated calcium channels (VGCC) on the presynaptic motor nerve terminal.

Identifier: DOID:0050214
Synonyms: Eaton-Lambert Myasthenic-Myopathic Syndrome; Eaton-Lambert syndrome; LEMS; myasthenic-myopathic syndrome of Eaton Lambert
Parent terms: is a autoimmune disease of musculoskeletal system; is a autoimmune disease of peripheral nervous system; is a neuromuscular junction disease; is a Nervous System Paraneoplastic Syndromes
Evidence codes: IEA electronic annotation

Associated genes (2):
- cacna1a (calcium channel, voltage-dependent, P/Q type, alpha 1A subunit): implicated via orthology, IEA based on Cacna1a (Mmu)
- chrm1 (cholinergic receptor, muscarinic 1): implicated via orthology, IEA based on CHRM1 (Hsa)
